Organism: Xenopus laevis
Source: Alliance of Genome Resources disease annotations
Evidence codes: IEA electronic annotation

Associated genes (2):
- mars1.S (methionyl-tRNA synthetase 1 S homeolog): implicated via orthology, IEA based on MARS1 (Hsa)
- mars1.L (methionyl-tRNA synthetase 1 L homeolog): implicated via orthology, IEA based on MARS1 (Hsa)

Disease: Charcot-Marie-Tooth disease axonal type 2U
A Charcot-Marie-Tooth disease type 2 that has material basis in heterozygous mutation in the MARS gene on chromosome 12q13.
Identifier: DOID:0110173
Synonyms: autosomal dominant axonal Charcot-Marie-Tooth disease type 2U; autosomal dominant Charcot-Marie-Tooth disease type 2U; CHARCOT-MARIE-TOOTH NEUROPATHY, TYPE 2U; CMT2U
Parent terms: is a Charcot-Marie-Tooth disease type 2; is a autosomal dominant disease
